Organism: Homo sapiens
Source: Harmonizome dataset GeneRIF Biological Term Annotations
Set type: biological term
Association: gene-biological term associations from literature-supported statements describing functions of genes
Measurement: association by literature curation

Genes (16):
CTNNB1, CUBN, DPPA3, FCGBP, FGF2, GATA6, GSK3B, HNF4A, HOXD13, KRAS, LRP2, MIR10A, POU5F1, RFX6, SOX17, SOX2

Gene set: endodermal
